# NLK (nemo like kinase)

Organism: Homo sapiens
Source: PTMsigDB
Category: kinase substrate sites curated by PhosphoSitePlus

Substrates and sites (10):
- ESR1 (estrogen receptor 1): S104; S118; S106; S167
- FOXO1 (forkhead box O1): S329
- LEF1 (lymphoid enhancer binding factor 1): S166; S132; S200; T265; T155
- NCOA3 (nuclear receptor coactivator 3): S857; S860; S543; T24; S867; S505
- RPTOR (regulatory associated protein of MTOR complex 1): S863
- SMAD2 (SMAD family member 2): S250
- SMAD3 (SMAD family member 3): S208
- SMAD4 (SMAD family member 4): S138; T9
- TCF7L2 (transcription factor 7 like 2): T212; T201
- YAP1 (Yes1 associated transcriptional regulator): S128
